Organism: Homo sapiens
Source: Harmonizome dataset GO Biological Process Annotations 2023
Set type: biological process
Association: gene-biological process associations from curated gene annotations
Measurement: association by literature curation

Genes (15):
- ABCA7 (ATP binding cassette subfamily A member 7)
- ANXA2 (annexin A2)
- CAV3 (caveolin 3)
- CLN3 (CLN3 lysosomal/endosomal transmembrane protein, battenin)
- COLEC12 (collectin subfamily member 12)
- EMP2 (epithelial membrane protein 2)
- FA2H (fatty acid 2-hydroxylase)
- FLOT1 (flotillin 1)
- MYADM (myeloid associated differentiation marker)
- NAXE (NAD(P)HX epimerase)
- NPC1 (NPC intracellular cholesterol transporter 1)
- PPT1 (palmitoyl-protein thioesterase 1)
- RFTN1 (raftlin, lipid raft linker 1)
- S100A10 (S100 calcium binding protein A10)
- YJEFN3 (YjeF N-terminal domain containing 3)

Set: membrane raft organization
A process that is carried out at the cellular level which results in the assembly, arrangement of constituent parts, or disassembly of membrane rafts, small (10-200 nm), heterogeneous, highly dynamic, sterol- and sphingolipid-enriched membrane domains that compartmentalize cellular processes. (Gene Ontology, GO_0031579)
Link: http://amigo.geneontology.org/amigo/term/GO_0031579
